Gene set: Lymphoblastoid BTO:0000773 X126.126 HM47.GM12878
Species: Homo sapiens
Database: Enrichr library ProteomicsDB 2020
Set type: proteins with high abundance in a cell line or tissue by mass spectrometry
Resource: https://www.proteomicsdb.org/

Genes (326):
AASDHPPT, ACSL1, ACTR5, ADAT1, ADAT2, ADK, ADPGK, AGA, AGFG1, AHDC1, AIDA, AKR1A1, ALG6, ALOX5AP, ANAPC2, AP2M1, AP3M1, APTX, ARF3, ARFGAP3, ARHGAP39, ARPC2, ATP1B3, ATP6V0A2, ATP8B3,
ATRIP, B4GALT5, BARD1, BAZ2A, BCAT2, BCL2, BCOR, BIN3, BLK, BPNT1, C1D, C3orf22, C7orf25, CASZ1, CBFA2T2, CCDC43, CCNH, CD48, CD70, CDK12, CGGBP1, CHLSN, CHRAC1, CIP2A, CLIC2,
COMMD10, COPB1, CSPP1, CSTF1, CTBP1, CTSH, CYFIP2, CYP1B1, DACH1, DCUN1D5, DDI2, DDX1, DDX24, DDX3X, DDX42, DDX50, DDX56, DENND1C, DIS3, DLAT, DNAAF2, DNAH17, DNAJC5, DNAJC7, DNPEP,
DPH5, DPP3, DTNBP1, DYM, EBNA1BP2, EEF1E1, EHD4, EIF2A, EIF2B4, EIF2D, EIF3C, EIF4A2, EIF4E2, EIF5B, ELOB, EMC8, EPC1, ETV6, EVI5, EXOSC1, EXOSC5, FAAP100, FBXO11, FCER1G, FDXR,
FKBP5, FOXK2, FUCA1, GBE1, GDAP1, GMFB, GNAI3, GNG2, GNG5, GNL3, GOSR1, GPKOW, GPR183, GRHPR, GRWD1, GTF2F2, GTF2H4, GTF2IRD1, GTF3A, GTF3C6, GXYLT1, HDGFL3, HK2, HLA-DOB, HLA-DPA1,
HLA-DQB1, HLA-DRB5, ICAM3, IDH3G, IGKV1-6, IGLV4-3, IKBKB, IMP4, IMPDH1, INTS12, INTS5, IREB2, IRF2BP2, IRF3, IRF5, IST1, ITGB8, ITIH4, KBTBD8, KCNAB2, KDM1B, KDM6A, KLHDC4, KPNA2, KYAT1,
LAMP3, LARP6, LATS1, LGSN, LMTK2, LSM6, LYPLAL1, LYST, MACROH2A1, MAN1A1, MAN2B1, MANSC1, MAP2K1, MICU1, MIF4GD, MLLT6, MMS19, MRPL15, MRPL20, MRPL21, MRPL22, MRPL3, MRPL30, MRPL38, MRPL39,
MRPS27, MRPS5, MS4A1, MSMO1, MT-CO1, MTHFD1L, MTHFD2, MTHFR, MYBBP1A, MYO1G, NAGK, NCKAP1L, NDEL1, NDUFA10, NDUFA12, NDUFV1, NEK9, NIPSNAP2, NIT2, NOC2L, NOP56, NSUN4, NSUN5, NT5DC1, NUB1,
NUBP2, NXF1, OSBPL9, OVCA2, PALM2AKAP2, PALS2, PHF12, PHF21A, PHIP, PHKA1, PIGK, PIGO, PIK3CD, PITPNB, PKN1, PLCH1, PLXNA2, PMPCB, POLI, PPFIBP2, PPIL1, PPP1R16B, PPP5C, PPP6C, PRKCB,
PRMT1, PRMT7, PRPF8, PRPS2, PRPSAP2, PURA, RAB11B, RAB4B, RAC2, RAE1, RAP1A, RECQL, REST, RFC4, RGL2, RGS14, RHOG, RILPL2, RIOK1, RNASET2, RPF2, RPIA, RPL37, RPS23, RPS6KB2,
RSL1D1, RUNX3, SAFB2, SART3, SDHC, SEC31A, SENP1, SENP6, SERPINB10, SHARPIN, SIK2, SKIC8, SLC1A3, SLC25A1, SLC39A11, SLC7A6, SLC9A7, SMAD4, SNRNP40, SNRPA1, SNU13, SNX1, SNX14, SOS1, SPRYD4,
SRBD1, SREBF2, STARD13, SUMO1, SUPT16H, TARS2, TBP, TBX3, TELO2, THUMPD1, THYN1, TIMM17A, TMC7, TMC8, TMEM126B, TNFSF14, TNIK, TNRC18, TNRC6C, TOP3B, TOR3A, TPCN1, TPP2, TRAF1, TRERF1,
TRMT112, TRUB1, TSN, TSPAN10, TSPYL5, TTC21B, TTC27, TTF2, UBA3, UBA6, UBE2D1, UBE2E1, UBL5, UBXN7, UMPS, UNC119, UPRT, USP10, USP40, VPS4A, WASF2, WDR75, WWP2, XTBD1, YLPM1,
ZBTB2
